Organism: Sus scrofa
Source: Gene Ontology annotations
Aspect: molecular function
Evidence codes: IBA biological aspect of ancestor; IEA electronic annotation

Genes annotated directly (3):
- PASK (PAS domain containing serine/threonine kinase): enables, IEA
- SMARCA5 (SWI/SNF related, matrix associated, actin dependent regulator of chromatin, subfamily a, member 5): enables, IEA
- TIAL1 (TIA1 cytotoxic granule associated RNA binding protein like 1): enables, IBA; IEA

Genes annotated directly: enables, IBA (5):
- CSDE1 (cold shock domain containing E1)
- F1SF34
- FYTTD1 (forty-two-three domain containing 1)
- TIA1 (TIA1 cytotoxic granule associated RNA binding protein)
- ZC3HAV1 (zinc finger CCCH-type containing, antiviral 1)

Further genes annotated to more specific terms (17):
FMR1, IGF2BP1, IGF2BP2, IGF2BP3, PRRC2A, QKI, RC3H1, RC3H2, SRSF3, THUMPD1, YBX1, YTHDC1, YTHDC2, YTHDF1, YTHDF2, YTHDF3, ZFP36L1

GO term: protein-RNA adaptor activity
The binding activity of a protein that brings together another protein and an RNA, permitting those molecules to function in a coordinated way.
Identifier: GO:0140517
Parent terms: is a protein-macromolecule adaptor activity
Child terms with annotated genes: C5-methylcytidine-containing RNA reader activity (2); internal N(7)-methylguanine-containing RNA reader activity (1); protein-RNA sequence-specific adaptor activity (4); protein-tRNA adaptor activity (1); N6-methyladenosine-containing RNA reader activity (10)
